GO term: regulation of mast cell chemotaxis
Species: Mus musculus
Database: Gene Ontology annotations
Description: Any process that modulates the rate, frequency or extent of mast cell chemotaxis. Mast cell chemotaxis is the movement of a mast cell in response to an external stimulus.
Identifier: GO:0060753
Parent terms: is a regulation of leukocyte chemotaxis
Regulates: regulates mast cell chemotaxis
Child terms with annotated genes: positive regulation of mast cell chemotaxis (7); negative regulation of mast cell chemotaxis (1)
Aspect: biological process
Evidence codes: IMP mutant phenotype

Genes annotated directly (1):
- Rac2 (Rac family small GTPase 2): involved in, IMP PMID:10843388

Further genes annotated to more specific terms (8):
Ccl5, Pgf, Rin3, Swap70, Vegfa, Vegfb, Vegfc, Vegfd
